ZMYND10-AS1
Homo sapiens, Enrichr library lncHUB lncRNA Co-Expression

Set type: genes whose expression correlates most with the named gene across public RNA-seq samples
Resource: https://amp.pharm.mssm.edu/lnchub/

Genes (100):
- DRC10 (dynein regulatory complex subunit 10)
- CFAP144 (cilia and flagella associated protein 144)
- ENO4 (enolase 4)
- C11orf97 (chromosome 11 open reading frame 97)
- LRRC10B (leucine rich repeat containing 10B)
- DYDC1 (DPY30 domain containing 1)
- CIMIP6 (ciliary microtubule inner protein 6)
- LRRC43 (leucine rich repeat containing 43)
- CFAP53 (cilia and flagella associated protein 53)
- CFAP100 (cilia and flagella associated protein 100)
- DRC12 (dynein regulatory complex subunit 12 homolog)
- TPPP3 (tubulin polymerization promoting protein family member 3)
- LRRC23 (leucine rich repeat containing 23)
- CROCC2 (ciliary rootlet coiled-coil, rootletin family member 2)
- CATIP (ciliogenesis associated TTC17 interacting protein)
- CDHR4 (cadherin related family member 4)
- FOXJ1 (forkhead box J1)
- APOBEC4 (apolipoprotein B mRNA editing enzyme catalytic polypeptide like 4)
- DYNLRB2 (dynein light chain roadblock-type 2)
- PIERCE1 (piercer of microtubule wall 1)
- CNGA4 (cyclic nucleotide gated channel subunit alpha 4)
- CFAP99 (cilia and flagella associated protein 99)
- FAM81B (family with sequence similarity 81 member B)
- VWA3A (von Willebrand factor A domain containing 3A)
- CLXN (calaxin)
- CFAP43 (cilia and flagella associated protein 43)
- DRC7 (dynein regulatory complex subunit 7)
- SPMIP6 (sperm microtubule inner protein 6)
- MORN5 (MORN repeat containing 5)
- ODAD1 (outer dynein arm docking complex subunit 1)
- AKAP14 (A-kinase anchoring protein 14)
- LRRC18 (leucine rich repeat containing 18)
- CFAP276 (cilia and flagella associated protein 276)
- ANKRD66 (ankyrin repeat domain 66)
- FANK1 (fibronectin type III and ankyrin repeat domains 1)
- CFAP107 (cilia and flagella associated protein 107)
- LRRC46 (leucine rich repeat containing 46)
- DNAI1 (dynein axonemal intermediate chain 1)
- RIBC1 (RIB43A domain with coiled-coils 1)
- ADGB (androglobin)
- LRRC71 (leucine rich repeat containing 71)
- LRRC74B (leucine rich repeat containing 74B)
- ZMYND10 (zinc finger MYND-type containing 10)
- RSPH4A (radial spoke head component 4A)
- ARMC3 (armadillo repeat containing 3)
- ODAD4 (outer dynein arm docking complex subunit 4)
- DNAAF1 (dynein axonemal assembly factor 1)
- TMEM190 (transmembrane protein 190)
- CFAP206 (cilia and flagella associated protein 206)
- MORN2 (MORN repeat containing 2)
- SPA17 (sperm autoantigenic protein 17)
- DNAAF6 (dynein axonemal assembly factor 6)
- WDR93 (WD repeat domain 93)
- CFAP45 (cilia and flagella associated protein 45)
- CFAP90 (cilia and flagella associated protein 90)
- DRC1 (dynein regulatory complex subunit 1)
- CFAP299 (cilia and flagella associated protein 299)
- CFAP57 (cilia and flagella associated protein 57)
- DNAI2 (dynein axonemal intermediate chain 2)
- CIMIP1 (ciliary microtubule inner protein 1)
- STOML3 (stomatin like 3)
- DNALI1 (dynein axonemal light intermediate chain 1)
- EFCAB12 (EF-hand calcium binding domain 12)
- PPIL6 (peptidylprolyl isomerase like 6)
- TUBA4B (tubulin alpha 4b)
- CIMAP3 (ciliary microtubule associated protein 3)
- CFAP157 (cilia and flagella associated protein 157)
- ZBBX (zinc finger B-box domain containing)
- ROPN1L (rhophilin associated tail protein 1 like)
- TEKT1 (tektin 1)
- OSCP1 (organic solute carrier partner 1)
- CAPS (calcyphosine)
- SAXO4 (stabilizer of axonemal microtubules 4)
- CIBAR2 (CBY1 interacting BAR domain containing 2)
- CCDC40 (coiled-coil domain 40 molecular ruler complex subunit)
- CFAP126 (cilia and flagella associated protein 126)
- CCDC78 (coiled-coil domain containing 78)
- GAS2L2 (growth arrest specific 2 like 2)
- TEKT2 (tektin 2)
- CATSPERD (catsper channel auxiliary subunit delta)
- DNAAF3 (dynein axonemal assembly factor 3)
- DRC3 (dynein regulatory complex subunit 3)
- C6orf118 (chromosome 6 open reading frame 118)
- TSNAXIP1 (translin associated factor X interacting protein 1)
- HOATZ (HOATZ cilia and flagella associated protein)
- CFAP184 (cilia and flagella associated protein 184)
- DNAI4 (dynein axonemal intermediate chain 4)
- CFAP77 (cilia and flagella associated protein 77)
- TEKT4 (tektin 4)
- DYDC2 (DPY30 domain containing 2)
- WDR38 (WD repeat domain 38)
- CFAP161 (cilia and flagella associated protein 161)
- CCDC17 (coiled-coil domain containing 17)
- TTC21A (tetratricopeptide repeat domain 21A)
- DRC2 (dynein regulatory complex subunit 2)
- DNAAF8 (dynein axonemal assembly factor 8)
- SPEF1 (sperm flagellar and cilia associated 1)
- CFAP65 (cilia and flagella associated protein 65)
- RSPH1 (radial spoke head component 1)
- CAPSL (calcyphosine like)
